Organism: Homo sapiens
Source: Harmonizome dataset Pathway Commons Protein-Protein Interactions
Set type: interacting protein
Association: protein-protein associations from low-throughput or high-throughput protein-protein interaction data
Measurement: association by data aggregation

Genes (716):
ECSIT, CTSA, TTC19, SNX17, ARF6, ANXA11, PRKAA1, GAPVD1, TPX2, DCTN2, ARFGEF1, VPS33B, GSK3B, TGFBRAP1, SCAMP4, STX7, CLCN7, TLR9, ITPK1, NAGLU, RAB13, SEPTIN8, RAB25, BLOC1S6, ATG3,
EPB41L5, IQGAP3, WASF2, TMED1, VPS28, TXLNG, ASPSCR1, ATP6V1E1, SNF8, RIMS1, RAPGEF4, ANXA6, TSC1, CTNNB1, CLPB, VAPA, DUSP3, HGS, ATP6V1D, BAZ1B, PLA2G4B, CSNK2A2, TRAPPC3, BET1, GBF1,
PPM1B, IQGAP1, SPC25, EPHA2, FGD4, IPCEF1, GNAI2, AP3M1, CIB1, CLN5, URGCP, SMC3, STT3B, RAB10, TBC1D17, RIC8A, XPO7, ATP6V0D1, HTT, ARCN1, UHRF1, DYNC1H1, RHOF, SMC4, DYNC1LI2,
DGKQ, CLASP2, ULK3, LAMP1, EXOC3, SYNE2, EHD1, KIF11, SHB, ADAM10, DOCK1, PRKAG1, COMMD3, SEC22B, NAPA, MAPK8IP3, KLC2, CDC5L, ATP6V1G1, ERLIN2, GM2A, SEPTIN10, SNX12, FERMT1, STXBP2,
RRAS, SAR1A, PLEK2, RABEP1, EXOC8, BCAP29, ZWINT, PCTP, PLEKHG3, CDK11A, RABAC1, AP1G1, MCM2, EIF2B4, VPS39, CLGN, AGK, ARAF, PPP2R1B, AHNAK, RAB33B, SEL1L, PIN1, HAUS1, RAB5A,
MOSPD2, REPS1, ASAH1, PIK3R1, MAPK13, MON2, NEU1, CNPY3, EXOC1, PLEKHA1, YIPF5, DDOST, NUDC, BAZ1A, VASP, ACSF2, TBC1D10B, RAB3GAP1, GRIPAP1, NPC1, MAP2K3, ACTN4, SCYL1, YKT6, ANXA4,
STAT5B, ACAP2, SPTBN1, SNAP23, STAMBPL1, GNAQ, MAD2L1, USE1, GOSR1, STEAP3, PTP4A1, TLN2, AP2M1, ROCK1, NCSTN, IST1, BLOC1S1, HIP1R, LPGAT1, SCAMP1, LMO7, CSNK1D, TBC1D15, ANXA9, SYK,
FLOT1, RB1, STX3, ERGIC1, ARFGEF2, CASK, MAPK14, WLS, SH3GLB1, CDC42, DNM2, RPS6KA4, PPP2R2A, TRAF3, EXPH5, SHD, SPNS1, EXOC2, ACOT11, LGR5, PSAP, RAP2B, VPS52, YIPF3, ANXA2,
PITPNM1, TELO2, YIF1A, VPS45, SMC1A, TAP1, COG5, MAPRE1, SMAD2, PIGN, GALC, FIG4, VTI1A, CAB39, NIBAN2, NEK6, SGK3, RAB35, PTPN6, OSBPL8, TJP1, CDC23, SEPTIN2, PPP1R9B, TUBGCP2,
RANGAP1, VAPB, GOLT1B, MBOAT7, STX5, ANAPC7, PSEN1, WASHC2A, ZFYVE1, GNAI3, GLYR1, LRBA, ERBB3, DCTN3, DOP1B, SNX9, RANBP17, AP3S1, VPS26A, LSG1, STARD5, GAA, STX12, ZWILCH, RANBP1,
KIF1A, PRKAB1, TSG101, STARD7, SCAMP2, COG4, VPS18, ILKAP, PTK2B, COPE, FASTKD5, OSBPL10, KNTC1, SKP1, GOPC, GOLIM4, RAP1GDS1, CDK4, RMND1, STARD10, IQGAP2, BLOC1S5, SFT2D2, CUX1, DIAPH1,
SACM1L, AKT1S1, PRAF2, MAP2K2, RIN1, NEK9, ARL8A, RAB11B, STT3A, EXOC6, EIF2B1, PHLDA3, EPS8L2, RACGAP1, CHMP1B, PIK3C2B, HAUS3, TJP2, SNX7, ATP6V1B2, EPS8L3, PHLDA2, NAPG, ERGIC2, CCDC50,
PPP4R3A, BAIAP2, CDC42BPG, RAB18, ARL15, RAB1A, FLNB, SEPTIN14, RAB20, SNX6, EGFR, RBX1, WASHC5, HSPA1B, RHEB, SMC2, TRIM24, CCND1, NRBP1, COPG1, RAB19, KIF20B, PPP5C, RAB3GAP2, ATP6V1C1,
AIDA, GOLPH3, PRKAR2A, RINT1, RAB1B, MYOF, STX4, FNBP1L, EPHB2, CHD3, PICK1, NRAS, CHMP1A, RAB17, SNX1, BNIP1, SNX15, ARL5A, OXSR1, ADRM1, PITPNA, PDS5B, NEDD1, TAP2, VPS4A,
XPO4, GOLPH3L, MYO6, SNX3, DNMBP, STAG1, PLEKHA7, SEC23A, AP3D1, RHOA, GIGYF2, SEC31A, ARL6IP1, MOB1B, RAB7A, EIF2B3, CALM1, ABR, AP2A2, GADD45GIP1, NKIRAS2, CHMP6, RAP1A, SWAP70, NCAPG,
KLC4, HAX1, VPS51, SLC25A33, MAPKAPK2, SPECC1L, RAB8A, PLS1, DGKK, NAAA, COPB1, CLTA, ANXA1, TNK1, PLEKHF2, RPS6KA3, ELMO3, KIF4A, TAGLN2, RHOT2, COG3, RABL3, IRAK1, VPS25, HIP1,
WDFY3, GOLGA7, HOOK2, BCCIP, PLEKHA5, CDK1, STAT5A, MVP, DIDO1, CACYBP, SH2D3A, CPNE3, ATP6V1H, TEC, RAB43, CADPS2, PLIN3, ERBIN, SMAD4, LIN7C, DYNLRB1, TM9SF3, CDC42BPB, RRAS2, PRKDC,
MTOR, TNFAIP8, ARHGEF2, PALD1, PDCD4, KHDRBS1, ARAP3, PDS5A, GNAI1, KLC1, SEPTIN11, ATG7, WASH2P, PKN2, CDIPT, PTPN1, CTNND1, RABL6, PDZD8, PITPNB, ARF1, EIF2D, ARHGAP1, MAPK8, PPP1CB,
ATP6V1A, SH3GLB2, AP3B1, ANKRD11, MAP2K4, BLOC1S4, PLEKHA2, SURF4, PCYOX1, CENPV, NUP50, PDCD6, SLC30A9, MAPKAPK3, DYNC1LI1, SNTB2, GBA1, STK38, ARFRP1, STAT1, TFRC, WASL, SCARB2, CSNK1A1, STK11IP,
CISD2, PLEC, GPRC5A, PMF1, RALB, PDCD6IP, ARHGAP18, FLII, VAMP7, PTPN9, ATG5, BCAP31, SEPTIN9, ILK, RALA, OSBPL11, ATM, MARK2, APPL2, TRAPPC5, USP8, RSF1, ZFPL1, ARL2, KIF2A,
TM9SF1, CHP1, SCP2, PRKCD, PLEKHH1, GRB2, RASL11A, VAV2, DST, ZW10, VPS16, AP1M2, EPS8, AP2A1, ERGIC3, VPS29, EHD4, ANKFY1, CDC42SE2, RABL2A, ANXA5, TBC1D4, TP53BP2, ABI1, PPP2CA,
FRMPD3, DNM1L, PPT1, ARL8B, ATP6V0C, PIK3R4, TRAPPC4, CLTC, KIFC1, SNX13, ARL1, SDF4, HLA-C, GRTP1, ARHGEF10L, PPP1R7, VAMP8, TM9SF2, NSF, CALR, USH1C, RUFY1, RAB23, RSU1, DOCK6,
RPS6KA5, JAK1, SNX4, DTNBP1, IRF9, HLA-B, SEC61B, CANX, ATP6V1C2, SIGMAR1, XPOT, STX16, DYNLL1, ANXA3, STOML2, RAB5B, PTK2, TAOK1, GNB1, TRRAP, SEC61A1, GDI2, TRIM28, VPS33A, ABCC1,
VAC14, ANXA7, MYO7B, VRK1, OSBP, WASHC4, BLOC1S2, MVB12A, VPS36, CFL1, ARHGAP17, AP2B1, LEMD3, SNX14, SNAPIN, CPNE1, LGMN, ATR, SH3BP1, COPZ1, FARSA, TMED10, SCFD1, TAOK3, SEPTIN7,
RIF1, OSBPL3, SNX8, EXOC7, VAMP3, BIN1, CDK5, SNAP29, CPLX1, ERLIN1, GOSR2, FGD3, STAT3, STX18, RAN, PHB1, CCDC47, ARHGAP8, UCHL3, PPM1A, RAB21, LRP10, NF2, ARAP1, HCFC1,
EXOC4, EPB41L2, USP9X, LYN, VPS37B, RAB5C, STK39, SCFD2, CNN2, UBC, RAC1, SNX27, SFT2D3, CKAP5, SH3GL2, MAPK7, RAB2A, COPB2, SNPH, CHMP2A, STX17, RAB14, PPP1CA, PACSIN2, ARHGEF26,
PHB2, TBC1D9B, CLPTM1, EIF2B5, ARHGEF1, NSMCE3, WDFY1, RHOG, STAM, MAPK3, TOM1, CHMP5, DYNC1I2, USO1, EIF2B2, GTPBP1, GNAS, RHOT1, CHEK1, MAP1S, HOOK1, VPS35, AP1S1, TXLNA, VIPAS39,
TTI1, RPS6KA1, VPS11, VPS4B, MYH9, SYNJ2BP, ARF4, RTN3, PGAM5, STAT6, ARHGAP35, TOLLIP, EXOC5, RACK1, UGGT1, DOCK5, HM13, MAPK1, TLN1, KIF5B, TMCO1, SCAMP3, SNX5, RAB6A, LANCL1,
TBC1D1, CHD4, STXBP3, GNA11, CLPTM1L, SNX2, NF1, VTA1, SELENBP1, LAMTOR3, SEC61G, PLA2G4A, ANKHD1, LRCH4, RAB9A, LAMP2

Gene set: UNC93B1
unc-93 homolog B1 (C. elegans). This gene encodes a protein that is involved in innate and adaptive immune response by regulating toll-like receptor signaling. The encoded protein traffics nucleotide sensing toll-like receptors to the endolysosome from the endoplasmic reticulum. Deficiency of the encoded protein has been associated with herpes simplex encephalitis. [provided by RefSeq, Feb 2014] (NCBI Entrez Gene Database, 81622)
Link: http://www.ncbi.nlm.nih.gov/gene/81622
